# ALPIDEM

Organism: Homo sapiens
Source: Probes & Drugs

Targets (27):
- ABCB11 (ATP binding cassette subfamily B member 11): biochemical pActivity 5.04; cellular pActivity 5.04
- ADORA1 (adenosine A1 receptor): biochemical pActivity 4.84
- ADORA3 (adenosine A3 receptor): biochemical pActivity 4.94
- ALB (albumin): biochemical pActivity 5.7
- DRD3 (dopamine receptor D3): biochemical pActivity 4.55
- GABRA1 (gamma-aminobutyric acid type A receptor subunit alpha1): biochemical pActivity 7.54
- GABRA2 (gamma-aminobutyric acid type A receptor subunit alpha2): biochemical pActivity 7.56
- GABRA3 (gamma-aminobutyric acid type A receptor subunit alpha3): biochemical pActivity 7.56
- GABRA4 (gamma-aminobutyric acid type A receptor subunit alpha4): biochemical pActivity 7.56
- GABRA5 (gamma-aminobutyric acid type A receptor subunit alpha5): biochemical pActivity 7.56
- GABRA6 (gamma-aminobutyric acid type A receptor subunit alpha6): biochemical pActivity 7.56
- GABRB1 (gamma-aminobutyric acid type A receptor subunit beta1): biochemical pActivity 7.56
- GABRB2 (gamma-aminobutyric acid type A receptor subunit beta2): biochemical pActivity 7.56
- GABRB3 (gamma-aminobutyric acid type A receptor subunit beta3): biochemical pActivity 7.56
- GABRD (gamma-aminobutyric acid type A receptor subunit delta): biochemical pActivity 7.56
- GABRE (gamma-aminobutyric acid type A receptor subunit epsilon): biochemical pActivity 7.56
- GABRG1 (gamma-aminobutyric acid type A receptor subunit gamma1): biochemical pActivity 7.56
- GABRG2 (gamma-aminobutyric acid type A receptor subunit gamma2): biochemical pActivity 7.56
- GABRG3 (gamma-aminobutyric acid type A receptor subunit gamma3): biochemical pActivity 7.56
- GABRP (gamma-aminobutyric acid type A receptor subunit pi): biochemical pActivity 7.56
- GABRQ (gamma-aminobutyric acid type A receptor subunit theta): biochemical pActivity 7.56
- KCNH2 (potassium voltage-gated channel subfamily H member 2): biochemical pActivity 4.83
- NR1I2 (nuclear receptor subfamily 1 group I member 2): biochemical pActivity 6.52
- OPRK1 (opioid receptor kappa 1): biochemical pActivity 4.89
- OPRM1 (opioid receptor mu 1): biochemical pActivity 4.81
- PDE4D (phosphodiesterase 4D): biochemical pActivity 4.89
- TSPO (translocator protein): inhibitor, partial agonist; biochemical pActivity 9.3; drug target
